# MP_RIB_FUSION

Organism: Mus musculus
Source: MSigDB 2026.2.Mm, Mammalian Phenotype Ontology

appearance of one or more ribs as a single structure

Members (80):
Fancc, Dlk1, Pofut1, Psph, Mdfi, Tgfb2, Sema3a, Dcaf15, Flnb, Ttc21b, Meox1, Phc2, Deaf1, Uncx, Pcgf6, Ripply2, Tbx18, Wnt3a, Rarg, Dll3, Brinp3, Npat, Brd2, Mks1, Gnai3,
Gsc, Myf6, Cst6, Brat1, Eya1, Bmp7, Hoxb9, Hoxb7, Axin1, Ssbp3, T, Tcf15, Tbx6, Hoxa5, Cir1, Kat2a, Hoxb8, Lfng, Pdgfra, Psen1, Acvr2b, Traf4, Pds5b, Chtop, Marveld3,
Smarcad1, Ndc1, Fgfr1, Cdx1, Ptk7, Scube3, Tgfbr3, Wdr19, Cyp26a1, Foxc2, Dmrt2, Six1, Zeb1, Tcof1, Rpl38, Pnn, Kmt2a, Kif7, Cbx5, Lrp6, Mbtd1, Pcgf2, Ror2, Vangl2, Nfe2,
Hes7, Mesp2, Wnt5a, Nrarp, Dvl2

Exact source: MP:0000154
